# granulocyte colony-stimulating factor binding

Organism: Danio rerio
Source: Gene Ontology annotations
Aspect: molecular function
Evidence codes: IGI genetic interaction

Binding to granulocyte colony-stimulating factor, G-CSF.

Genes annotated directly (1):
- cxcr2 (C-X-C motif chemokine receptor 2): enables, IGI with cxcl18b PMID:27815178

Identifier: GO:0051916
Synonyms: G-CSF binding; granulocyte colony stimulating factor binding
Parent terms: is a cytokine binding
